increased cell-cell adhesion
Schizosaccharomyces pombe, PomBase single-locus phenotype annotations

A cell adhesion phenotype observed in the vegetative growth phase of the life cycle in which cells adhere to each other more strongly or to a greater extent than normal.

Identifier: FYPO:0005760
Synonyms: increased adhesion between unicellular organisms; increased cell-cell adhesion during vegetative growth
Parent terms: is a abnormal cell adhesion during vegetative growth

Genes whose perturbation gives this phenotype (5):
- och1 (Golgi alpha-1,6-mannosyltransferase Och1): och1delta (deletion, Substance quantification) PMID:19202278
- ppr10 (protein Ppr10): ppr10::KanMX6 (disruption, Null, cell growth assay) PMID:27886462
- ppr3 (PPR repeat-containing protein Ppr3): ppr3delta (deletion, cell growth assay) PMID:27886462
- ppr4 (translation regulator Ppr4): ppr4delta (deletion, cell growth assay) PMID:27886462
- ppr6 (PPR-repeat protein ppr6): ppr6delta (deletion, cell growth assay) PMID:27886462
